GO term: [3-methyl-2-oxobutanoate dehydrogenase (acetyl-transferring)] kinase activity
Species: Rattus norvegicus
Database: Gene Ontology annotations
Description: Catalysis of the reaction: ATP + L-seryl-[3-methyl-2-oxobutanoate dehydrogenase] = ADP + H+ + O-phospho-L-seryl-[3-methyl-2-oxobutanoate dehydrogenase].
Identifier: GO:0047323
Synonyms: [3-methyl-2-oxobutanoate dehydrogenase (lipoamide)] kinase activity
Parent terms: is a protein serine/threonine kinase activity
Aspect: molecular function
Evidence codes: IEA electronic annotation; IMP mutant phenotype; ISO sequence orthology; TAS traceable author statement

Genes annotated directly (1):
- Bckdk (branched chain ketoacid dehydrogenase kinase): enables, TAS PMID:11562470; IMP PMID:1377677; IMP PMID:7649998; IEA; 1 more
